microRNA set: GO0043923 positive regulation by host of viral transcription
Species: Homo sapiens
Database: miEAA, miRWalk GO mature

microRNAs (54):
hsa-miR-625-5p, hsa-miR-27a-3p, hsa-miR-101-3p, hsa-miR-92a-3p, hsa-miR-124-3p, hsa-miR-23b-3p, hsa-miR-34a-5p, hsa-miR-192-5p, hsa-miR-93-5p, hsa-miR-29c-3p, hsa-miR-374a-5p, hsa-miR-877-5p, hsa-miR-30a-5p, hsa-let-7b-5p, hsa-miR-22-3p, hsa-miR-130b-5p, hsa-miR-194-5p, hsa-miR-125a-5p, hsa-miR-149-5p, hsa-let-7a-5p, hsa-miR-218-5p, hsa-miR-25-3p, hsa-miR-342-3p, hsa-miR-342-5p, hsa-miR-186-5p,
hsa-miR-29b-3p, hsa-miR-21-5p, hsa-miR-181b-5p, hsa-miR-181d-5p, hsa-miR-182-5p, hsa-miR-99b-5p, hsa-miR-133a-3p, hsa-miR-155-5p, hsa-miR-30c-5p, hsa-miR-140-5p, hsa-miR-9-5p, hsa-miR-15a-5p, hsa-miR-197-3p, hsa-let-7f-5p, hsa-miR-615-3p, hsa-miR-429, hsa-miR-26b-5p, hsa-miR-1-3p, hsa-miR-193b-3p, hsa-miR-222-3p, hsa-miR-215-5p, hsa-miR-98-5p, hsa-miR-335-5p, hsa-miR-30a-3p, hsa-miR-200c-3p,
hsa-miR-16-5p, hsa-miR-150-5p, hsa-miR-373-3p, hsa-miR-200b-3p
